Organism: Danio rerio
Source: FishEnrichr library Phenotype GeneRIF
Set type: genes linked to the term through PubMed papers that mention both

Genes (18):
192346, apela, cdh2, cxcr4a, eaf1, eaf2, foxi1, jag1b, jag2b, lft1, lft2, nanog, ndr1, ndr2, net1, smad2, tdgf1, wnt4

Gene set: endoderm development
